Cer(d18:0/24:1(15Z))
Homo sapiens, Harmonizome dataset HMDB Metabolites of Enzymes

Link: http://www.hmdb.ca/metabolites/HMDB11769
Set type: metabolite
Association: protein-metabolite associations by manual literature curation
Measurement: association by literature curation

Genes (64):
- GBA2 (glucosylceramidase beta 2)
- UGCG (UDP-glucose ceramide glucosyltransferase)
- GBA1 (glucosylceramidase beta 1)
- PIGY (phosphatidylinositol glycan anchor biosynthesis class Y)
- SMPD3 (sphingomyelin phosphodiesterase 3)
- SMPD2 (sphingomyelin phosphodiesterase 2)
- PIGP (phosphatidylinositol glycan anchor biosynthesis class P)
- ENPP7 (ectonucleotide pyrophosphatase/phosphodiesterase 7)
- PIGF (phosphatidylinositol glycan anchor biosynthesis class F)
- CD1E (CD1e molecule)
- PIGK (phosphatidylinositol glycan anchor biosynthesis class K)
- SPHK1 (sphingosine kinase 1)
- GM2A (ganglioside GM2 activator)
- CERT1 (ceramide transporter 1)
- SMPD1 (sphingomyelin phosphodiesterase 1)
- PIGG (phosphatidylinositol glycan anchor biosynthesis class G (EMM blood group))
- CERS5 (ceramide synthase 5)
- GPAA1 (glycosylphosphatidylinositol anchor attachment 1)
- PIGC (phosphatidylinositol glycan anchor biosynthesis class C)
- PIGO (phosphatidylinositol glycan anchor biosynthesis class O)
- PLEKHA8P1 (pleckstrin homology domain containing A8 pseudogene 1)
- ASAH2 (N-acylsphingosine amidohydrolase 2)
- SMPD4 (sphingomyelin phosphodiesterase 4)
- PIGQ (phosphatidylinositol glycan anchor biosynthesis class Q)
- ACER1 (alkaline ceramidase 1)
- PIGN (phosphatidylinositol glycan anchor biosynthesis class N)
- CERS1 (ceramide synthase 1)
- ASAH2B (N-acylsphingosine amidohydrolase 2B)
- NSMAF (neutral sphingomyelinase activation associated factor)
- GALC (galactosylceramidase)
- B3GNT5 (UDP-GlcNAc:betaGal beta-1,3-N-acetylglucosaminyltransferase 5)
- SGMS1 (sphingomyelin synthase 1)
- CD1B (CD1b molecule)
- PIGS (phosphatidylinositol glycan anchor biosynthesis class S)
- CD1A (CD1a molecule)
- PIGU (phosphatidylinositol glycan anchor biosynthesis class U)
- GBGT1 (globoside alpha-1,3-N-acetylgalactosaminyltransferase 1 (FORS blood group))
- PIGM (phosphatidylinositol glycan anchor biosynthesis class M)
- SGMS2 (sphingomyelin synthase 2)
- PIGH (phosphatidylinositol glycan anchor biosynthesis class H)
- LBP (lipopolysaccharide binding protein)
- PIGA (phosphatidylinositol glycan anchor biosynthesis class A)
- PIGW (phosphatidylinositol glycan anchor biosynthesis class W)
- PIGL (phosphatidylinositol glycan anchor biosynthesis class L)
- CERK (ceramide kinase)
- CD1C (CD1c molecule)
- ACER2 (alkaline ceramidase 2)
- PIGX (phosphatidylinositol glycan anchor biosynthesis class X)
- UGT8 (UDP glycosyltransferase 8)
- NPC2 (NPC intracellular cholesterol transporter 2)
- ASAH1 (N-acylsphingosine amidohydrolase 1)
- GLTPD2 (glycolipid transfer protein domain containing 2)
- PIGV (phosphatidylinositol glycan anchor biosynthesis class V)
- ABCA7 (ATP binding cassette subfamily A member 7)
- KLRB1 (killer cell lectin like receptor B1)
- PIGT (phosphatidylinositol glycan anchor biosynthesis class T)
- PLEKHA8 (pleckstrin homology domain containing A8)
- PIGB (phosphatidylinositol glycan anchor biosynthesis class B)
- GLTP (glycolipid transfer protein)
- B3GALT5 (beta-1,3-galactosyltransferase 5)
- CPTP (ceramide-1-phosphate transfer protein)
- CD1D (CD1d molecule)
- PIGZ (phosphatidylinositol glycan anchor biosynthesis class Z (Gwada blood group))
- SGPL1 (sphingosine-1-phosphate lyase 1)
